microRNA set: negative regulation of T-helper cell differentiation (GO:0045623)
Species: Homo sapiens
Database: miEAA, GO Annotations indirect mature

microRNAs (38):
hsa-miR-5692c, hsa-miR-513c-3p, hsa-miR-6880-5p, hsa-miR-4422, hsa-miR-218-5p, hsa-miR-627-3p, hsa-miR-1305, hsa-miR-374b-5p, hsa-miR-5580-3p, hsa-miR-7847-3p, hsa-miR-423-5p, hsa-miR-6086, hsa-miR-548e-5p, hsa-miR-6134, hsa-miR-5011-5p, hsa-miR-548d-3p, hsa-miR-548bb-3p, hsa-miR-877-5p, hsa-miR-513a-3p, hsa-miR-369-3p, hsa-miR-3192-5p, hsa-miR-548ac, hsa-miR-1277-5p, hsa-miR-5692b, hsa-miR-6799-5p,
hsa-miR-6851-5p, hsa-miR-3606-3p, hsa-miR-410-3p, hsa-miR-374a-5p, hsa-miR-548h-3p, hsa-miR-377-5p, hsa-miR-190a-3p, hsa-miR-1247-3p, hsa-miR-550b-3p, hsa-miR-548z, hsa-miR-3924, hsa-miR-3689d, hsa-miR-5689
